Organism: Gallus gallus
Source: Gene Ontology annotations
Aspect: biological process
Evidence codes: IBA biological aspect of ancestor; IEA electronic annotation

Genes annotated directly (2):
- MEGF10 (multiple EGF like domains 10): involved in, IBA; IEA
- ITGB1BP1 (integrin subunit beta 1 binding protein 1): involved in, IEA

Further genes annotated to more specific terms (2):
- ANXA1 (annexin A1)
- MSTN (myostatin)

GO term: myoblast migration
The orderly movement of a myoblast from one site to another, often during the development of a multicellular organism. A myoblast is a cell type that, by fusion with other myoblasts, gives rise to the myotubes that eventually develop into skeletal muscle fibers.
Identifier: GO:0051451
Parent terms: is a muscle cell migration
Child terms with annotated genes: myoblast migration involved in skeletal muscle regeneration (2)
